Organism: Arabidopsis thaliana
Source: miEAA, GO Annotations indirect mature

microRNAs (1):
ath-miR163

microRNA set: farnesoic acid O-methyltransferase activity (GO:0019010)
